Organism: Homo sapiens
Source: Enrichr library Jensen COMPARTMENTS
Set type: proteins located in a subcellular compartment
Resource: http://compartments.jensenlab.org/

Genes (23):
- AIP (AHR interacting HSP90 co-chaperone)
- ALDH1A1 (aldehyde dehydrogenase 1 family member A1)
- ARNT (aryl hydrocarbon receptor nuclear translocator)
- CDKN1B (cyclin dependent kinase inhibitor 1B)
- CYP1A1 (cytochrome P450 family 1 subfamily A member 1)
- CYP1A2 (cytochrome P450 family 1 subfamily A member 2)
- CYP1B1 (cytochrome P450 family 1 subfamily B member 1)
- CYP27B1 (cytochrome P450 family 27 subfamily B member 1)
- ESR1 (estrogen receptor 1)
- GNAS (GNAS complex locus)
- GSTP1 (glutathione S-transferase pi 1)
- HIF1A (hypoxia inducible factor 1 subunit alpha)
- HSP90AA1 (heat shock protein 90 alpha family class A member 1)
- MYCN (MYCN proto-oncogene, bHLH transcription factor)
- NDRG1 (N-myc downstream regulated 1)
- PPID (peptidylprolyl isomerase D)
- PPIG (peptidylprolyl isomerase G)
- SERPINB2 (serpin family B member 2)
- SLCO4C1 (solute carrier organic anion transporter family member 4C1)
- TCHH (trichohyalin)
- TSPO (translocator protein)
- TUBB4A (tubulin beta 4A class IVa)
- UBA1 (ubiquitin like modifier activating enzyme 1)

Gene set: Nuclear aryl hydrocarbon receptor complex
